Organism: Homo sapiens
Source: Enrichr library Cancer Cell Line Encyclopedia
Set type: genes highly expressed in a cancer cell line relative to other lines
Resource: https://portals.broadinstitute.org/ccle/home

Genes (222):
SPESP1, NAA11, ASGR2, NTS, KCNQ1DN, IGLON5, HNF4A, SAGE1, PDHA2, CIMIP2B, TCF21, ASGR1, MKRN7P, CCL21, MEIOB, XK, CPS1-IT1, FGF22, G6PC1, HPX, SERPINA6, LOC221122, PZP, WWC2-AS2, ABCD3,
DMRTA1, LOC145694, LRTM2, AGT, LOC145837, IGFBP1, C5, GPRIN3, FGG, BANF2, APOB, RP2, RSPH9, LILRB5, CFTR, PTP4A1, MYOM1, LINC01588, RFX6, OR4D1, TRBV24-1, HOXD12, ADH6, SLC2A2, LOC100505727,
AGTR1, ADIG, GPC3, PRODH2, MAGI1-IT1, CHST9, TF, DSCAM-AS1, DCAF4L2, POU3F4, DDX43, VTN, CCDC198, CDH20, SIK2, FGB, CALB1, APOE, TM4SF4, LOC100507630, KNCN, RELN, SSC5D, SSUH2, LOC340107,
MAGEA4, DNAH12, KCNC3, VAT1L, RIC8B, APOA2, ELOVL2, ONECUT1, CCNB3, BAAT, LINC00189, WFDC10A, KLHL10, CTRB2, PDK4, ALB, SLC5A9, SULT1C4, RGN, FLJ40288, MRS2, SHPK, CA7, MTTP, CES1P1,
CCDC68, CHRD, NXF5, LINC02905, PAH, APOH, HTN3, CRH, GPC5, LOC100128750, OOEP, PCK1, PRM1, THPO, FAM9C, CRYGC, RPS6KA3, SERPING1, KLB, TMEM105, KLRC3, ZBTB20-AS1, CNTN1, RNF17, FAM170A,
TSPEAR-AS1, PPP2R1B, PON3, LOC100506125, ARL10, F2, KRT222, NAT8, CPB2, PIEZO2, PRDM12, UGT2B4, AMBP, LOC100506679, TMED6, APOA1, DACT2, CNGA4, IBTK, LINC00482, F7, TSPO2, BHMT2, TM4SF5, LGSN,
C1QA, INSL6, HABP2, VRTN, PPP1R2, INSRR, ETNPPL, SLC51B, FGA, OFCC1, APOM, AFP, CYP2W1, APOC3, F13B, B3GAT1-DT, DHRS7C, MBL2, C8G, TTC39C, UBD, LOC441601, A1CF, LOC731789, SLC15A1,
TAT, GLUD2, SLC23A1, SERPINA1, NR0B2, FGL1, LOC100506609, LOC100506553, F10, ARHGEF39, SLC17A8, SCT, TAC4, LOC100505659, SPACA1, PDE8A, CGA, PDE3A, LOC100506414, SERPINA10, ITIH2, SPATA31F2P, LOC100506368, LOC100506731, PAQR9,
PRB1, ADH1A, A2M, FMO5, LOC100507206, LOC100652965, SIK1, ABCA8, ORM1, HCCS, RPGR, NR5A2, CPN1, KLF17, PRR32, AKR1D1, UGT2A3, SDS, ACP4, OR52A1, C2orf72, CPS1

Set: ALEXANDERCELLS LIVER
